microRNA set: GO0006914 autophagy
Species: Mus musculus
Database: miEAA, miRWalk GO mature

microRNAs (20):
- mmu-miR-136-5p
- mmu-miR-149-5p
- mmu-miR-155-5p
- mmu-miR-15a-5p
- mmu-miR-181a-5p
- mmu-miR-181b-5p
- mmu-miR-205-5p
- mmu-miR-223-3p
- mmu-miR-24-3p
- mmu-miR-26a-5p
- mmu-miR-297a-5p
- mmu-miR-301b-3p
- mmu-miR-30e-5p
- mmu-miR-324-3p
- mmu-miR-340-5p
- mmu-miR-362-5p
- mmu-miR-425-5p
- mmu-miR-541-5p
- mmu-miR-7b-5p
- mmu-miR-9-5p
